Organism: Gallus gallus
Source: Gene Ontology annotations
Aspect: biological process
Evidence codes: IEA electronic annotation

Genes annotated directly (1):
- CCDC94 (coiled-coil domain containing 94): involved in, IEA

GO term: generation of catalytic spliceosome for first transesterification step
Formation of a catalytic spliceosome complex ready to perform the first splicing reaction. This occurs by an ATP-dependent conformational change of the pre-catalytic spliceosome.
Identifier: GO:0000349
Synonyms: formation of catalytic spliceosome for first transesterification step
Parent terms: is a protein-RNA complex assembly; part of spliceosomal conformational changes to generate catalytic conformation
